GO term: mitogen-activated protein kinase binding
Species: Bos taurus
Database: Gene Ontology annotations
Description: Binding to a mitogen-activated protein kinase.
Identifier: GO:0051019
Synonyms: MAP kinase binding; MAPK binding
Parent terms: is a protein kinase binding
Child terms with annotated genes: mitogen-activated protein kinase p38 binding (2)
Aspect: molecular function
Evidence codes: IBA biological aspect of ancestor; IEA electronic annotation

Genes annotated directly (5):
- MAPKAPK3 (MAPK activated protein kinase 3): enables, IBA
- PPM1D (protein phosphatase, Mg2+/Mn2+ dependent 1D): enables, IBA; IEA
- MAPKAPK2 (MAPK activated protein kinase 2): enables, IBA
- MAPKAPK5 (MAPK activated protein kinase 5): enables, IBA
- TNIP1 (TNFAIP3 interacting protein 1): enables, IBA; IEA

Genes annotated directly: enables, IEA (12):
DUSP2 PTPRJ MAPK7 PRKG2 CDK5RAP3 NBR1 ATF7 SIRT1 TPR ABL1 ACE DUSP16

Further genes annotated to more specific terms (1):
DUSP10
